GOMF_WIDE_PORE_CHANNEL_ACTIVITY
Mus musculus, MSigDB 2026.2.Mm, GO molecular function

wide pore channel activity

Exact source: GO:0022829

Members (44):
AI182371, Bak1, C6, C7, C8a, C8b, C8g, C9, Gja1, Gja10, Gja3, Gja4, Gja5, Gja6, Gja8, Gjb1, Gjb2, Gjb3, Gjb4, Gjb5, Gjb6, Gjc1, Gjc2, Gjc3, Gjd2,
Gjd3, Gjd4, Gje1, Gsdma, Gsdma2, Gsdma3, Gsdmc, Gsdmc2, Gsdmc3, Gsdmc4, Gsdmd, Gsdme, Hc, Mpeg1, Panx1, Panx2, Panx3, Pfpl, Prf1
